Organism: Mus musculus
Source: MSigDB 2026.2.Mm, GO biological process

Members (9):
Kit Il1b Rhox5 Casp4 Il1a Bax Prkdc Kitl Casp2

Gene list: GOBP_ECTOPIC_GERM_CELL_PROGRAMMED_CELL_DEATH
ectopic germ cell programmed cell death
Exact source: GO:0035234
